Set: 19351829-SuppTableB
Species: Homo sapiens
Database: Harmonizome dataset GeneSigDB Published Gene Signatures
Study: PMID:19351829
Link: http://genesigdb.org/genesigdb/signaturedetail.jsp?signatureId=19351829-SuppTableB
Set type: PubMedID
Association: gene-PubMedID associations by PubMedID of publication reporting gene signature
Measurement: association by data aggregation

Genes (68):
ACSL3, AFF4, AKNAD1, ASAP1, ASPM, ATP1B1, ATP5F1C, ATXN7L3B, CA5BP1, CARS1, CASK, CDH6, CENPI, CFAP96, CHAC1, CLIP1, COL3A1, COX6A1, DHX9, DYNC2H1, EDEM3, ENGASE, EPB41, GARNL3, GK,
GRIA3, HBA1, HBE1, HECTD1, HMGCS1, HSPA4, JADE2, KNL1, LGALS1, MCL1, MFAP3, NACA, NFYA, OSBPL8, PIK3C2A, PIP4K2B, PTPN3, RBM14, RHBDL3, RNF146, RNF5, SAMHD1, SEC22C, SECISBP2L, SEPTIN11,
SESN2, SHOX2, SLC1A2, SLC7A11, SOCS4, STK4, SUV39H2, SYT14, TAOK1, TMF1, TPR, USP9X, WASHC4, WDFY1, XTBD1, ZNF770, ZWILCH, ZYG11B
